GOBP_MYELOID_CELL_ACTIVATION_INVOLVED_IN_IMMUNE_RESPONSE
Homo sapiens, MSigDB 2026.2.Hs, GO biological process

myeloid cell activation involved in immune response

Exact source: GO:0002275

Members (85):
- ADGRE2 (adhesion G protein-coupled receptor E2)
- ADORA3 (adenosine A3 receptor)
- ANXA3 (annexin A3)
- BTK (Bruton tyrosine kinase)
- CBL (Cbl proto-oncogene)
- CCL3 (C-C motif chemokine ligand 3)
- CCR2 (C-C motif chemokine receptor 2)
- CD177 (CD177 molecule)
- CD300A (CD300a molecule)
- CD84 (CD84 molecule)
- CHGA (chromogranin A)
- CLNK (cytokine dependent hematopoietic cell linker)
- CX3CR1 (C-X3-C motif chemokine receptor 1)
- DNASE1 (deoxyribonuclease 1)
- DNASE1L3 (deoxyribonuclease 1L3)
- DOCK2 (dedicator of cytokinesis 2)
- DYSF (dysferlin)
- ENPP3 (ectonucleotide pyrophosphatase/phosphodiesterase 3)
- F2RL1 (F2R like trypsin receptor 1)
- FCER1A (Fc epsilon receptor Ia)
- FCER1G (Fc epsilon receptor Ig)
- FER (FER tyrosine kinase)
- FERRY3 (FERRY endosomal RAB5 effector complex subunit 3)
- FES (FES proto-oncogene, tyrosine kinase)
- FGR (FGR proto-oncogene, Src family tyrosine kinase)
- GAB2 (GRB2 associated binding protein 2)
- GATA1 (GATA binding protein 1)
- GATA2 (GATA binding protein 2)
- GNAI1 (G protein subunit alpha i1)
- GNAQ (G protein subunit alpha q)
- GPR15LG (G protein-coupled receptor 15 ligand)
- GRN (granulin precursor)
- GRP (gastrin releasing peptide)
- HAVCR2 (hepatitis A virus cellular receptor 2)
- HMGB1 (high mobility group box 1)
- IFI35 (interferon induced protein 35)
- IFNG (interferon gamma)
- IGHE (immunoglobulin heavy constant epsilon)
- IL1B (interleukin 1 beta)
- IL1R1 (interleukin 1 receptor type 1)
- IL1RAP (interleukin 1 receptor accessory protein)
- IL33 (interleukin 33)
- ITGAM (integrin subunit alpha M)
- ITGB2 (integrin subunit beta 2)
- KARS1 (lysyl-tRNA synthetase 1)
- KIT (KIT proto-oncogene, receptor tyrosine kinase)
- LBP (lipopolysaccharide binding protein)
- LGALS9 (galectin 9)
- LILRA2 (leukocyte immunoglobulin like receptor A2)
- LYN (LYN proto-oncogene, Src family tyrosine kinase)
- MILR1 (mast cell immunoglobulin like receptor 1)
- MRGPRX2 (MAS related GPR family member X2)
- NMI (N-myc and STAT interactor)
- NR4A3 (nuclear receptor subfamily 4 group A member 3)
- PDPK1 (3-phosphoinositide dependent protein kinase 1)
- PIK3CD (phosphatidylinositol-4,5-bisphosphate 3-kinase catalytic subunit delta)
- PIK3CG (phosphatidylinositol-4,5-bisphosphate 3-kinase catalytic subunit gamma)
- PLA2G3 (phospholipase A2 group III)
- PLCG2 (phospholipase C gamma 2)
- PTPN6 (protein tyrosine phosphatase non-receptor type 6)
- PYCARD (PYD and CARD domain containing)
- RAB44 (RAB44, member RAS oncogene family)
- RAC2 (Rac family small GTPase 2)
- S100A13 (S100 calcium binding protein A13)
- SBNO2 (strawberry notch homolog 2)
- SCN11A (sodium voltage-gated channel alpha subunit 11)
- SLAMF1 (signaling lymphocytic activation molecule family member 1)
- SLC18A2 (solute carrier family 18 member A2)
- SNAP23 (synaptosome associated protein 23)
- SNX4 (sorting nexin 4)
- SPHK2 (sphingosine kinase 2)
- SPI1 (Spi-1 proto-oncogene)
- STX4 (syntaxin 4)
- STXBP1 (syntaxin binding protein 1)
- STXBP2 (syntaxin binding protein 2)
- STXBP3 (syntaxin binding protein 3)
- SYK (spleen associated tyrosine kinase)
- TAC1 (tachykinin precursor 1)
- TNF (tumor necrosis factor)
- TREM2 (triggering receptor expressed on myeloid cells 2)
- TYROBP (transmembrane immune signaling adaptor TYROBP)
- UNC13D (unc-13 homolog D)
- VAMP2 (vesicle associated membrane protein 2)
- VAMP7 (vesicle associated membrane protein 7)
- VAMP8 (vesicle associated membrane protein 8)
